Organism: Homo sapiens
Source: Gene Ontology annotations
Aspect: molecular function
Evidence codes: EXP inferred from experiment; IBA biological aspect of ancestor; IDA direct assay; IEA electronic annotation; IMP mutant phenotype; TAS traceable author statement

Genes annotated directly (2):
- CYP17A1 (cytochrome P450 family 17 subfamily A member 1): enables, TAS PMID:1347802; IMP PMID:22170710; IDA PMID:22266943; IMP PMID:24140098; 7 more
- CYP46A1 (cytochrome P450 family 46 subfamily A member 1): enables, IEA

GO term: steroid 17-alpha-monooxygenase activity
Catalysis of the reaction: a C21-steroid + O2 + reduced [NADPH--hemoprotein reductase] = a 17alpha-hydroxy-C21-steroid + H+ + H2O + oxidized [NADPH--hemoprotein reductase].
Identifier: GO:0004508
Synonyms: steroid 17-alpha-hydroxylase activity; steroid 17-alpha-hydroxylase-C17-20 lyase activity
Parent terms: is a steroid hydroxylase activity; is a oxidoreductase activity, acting on paired donors, with incorporation or reduction of molecular oxygen, reduced flavin or flavoprotein as one donor, and incorporation of one atom of oxygen
